Transcription factor: ZNF354C (zinc finger protein 354C)
Species: Homo sapiens
Database: ChEA3 tissue library, other lower GI
Content: genes co-expressed with the factor in samples of this tissue

Co-expressed genes (300):
SMARCAD1, HECTD2, BCLAF1, EPM2AIP1, ZFP1, ZDHHC17, EFCAB7, PTAR1, GNPDA2, MTX3, CEP85L, XPO1, ZNF300, ZBTB33, QKI, MIB1, NEDD1, SMARCA5, MANEA, POT1, RBM26, HLTF, CASD1, SMAD5, CPSF6,
G2E3, TIGD7, C18orf54, BMI1, TMEM106B, HAUS6, SLC25A36, FBXO11, TIA1, ZNF510, ETAA1, CGGBP1, IMPACT, GPR180, CCNJ, ATF2, PRKD3, ZNF25, GABPA, TOP2B, FRS2, ZBTB41, TAS2R20, IFT80, ZNF117,
TRIM23, FKTN, CCDC14, SLC25A40, ERGIC2, RCBTB2, RBAK, SUV39H2, ZNF624, CHIC1, DZIP3, NUDT21, WDR36, OSBPL8, RB1, ZNF146, FAM13B, SFPQ, ZNF184, NAP1L3, TRAPPC13, ZNF92, SAMTOR, DCAF17, INTS6L,
TNPO1, GTF2A1, ALG10B, TASOR, RFX3, NFYB, TRIM33, G3BP1, ZNF732, INTS2, ZNF770, KATNAL1, FUBP1, SMIM13, SRSF10, ZNF17, RBBP9, ELMOD2, SMAD4, BBS10, ZNF260, TRUB1, TRPC1, ZNF24, AC008914.1,
FIGNL1, DCAF16, ZNF107, ZMYM1, POLI, B3GALNT1, UBA6, CHML, ZNF84, SOCS4, LIN9, OXR1, SLC22A15, DCUN1D4, RP11-210N13.1, SMC6, WDR35, MBTD1, GOPC, RANBP6, ABCA11P, IPO7, PABPC4L, DDX6, TUBE1,
CRYZP1, THOC1, FAM76B, ASF1A, ZFP28, LZTFL1, ZBTB26, LEMD3, DPY19L2P1, SYNCRIP, ZNF709, CBFB, ZNF441, PCNX4, MATR3, RMP64, ZBTB6, ZBTB44, PURB, FBXO3, TAS2R14, APPL1, MARCHF7, TMEM123, GXYLT1,
RCHY1, ZNF780B, DDX17, UBE3A, TAF5, LTN1, ZNF12, TTC14, DSCC1, ATG4C, NUP54, SLC39A10, TMED8, TAF1A, ZNF112, ABCE1, MSL2, MAP3K7, FGFR1OP2, AP1S2, ZFYVE16, KLHL7, PTBP2, PLK4, ZNF181,
NUFIP2, ATAD1, RBM27, IPO11, TMEM263, CENPI, HFM1, DCLRE1A, DIMT1, PHF6, NXT2, PDIK1L, ZBED8, RP11-611L7.2, AKAP11, HCFC2, MFAP3, USP1, MAP4K5, ZNF680, RP11-526D8.11, CNOT6, RPE, ZNF711, PRKAR1A,
FAM8A1, RNF146, FMR1, ZXDB, ZFP69, RNF139, MINDY3, HS2ST1, BIVM, RPRD1A, GPBP1, DNA2, SEPTIN7, CMTR2, GEN1, AGL, ADAM22, CNOT7, CTD-2623N2.3, ZNF180, XPO4, TMEM168, EXOC5, FAR1, PYGO1,
HP1BP3, RBBP4, SP3, RNF138, ERI1, EIF3EP1, LANCL1, MYSM1, ZNF572, CDC27, ZBTB11, CEP120, PPM1L, MSANTD3-TMEFF1, DMTF1, TRAPPC6B, RAB11FIP2, ZNF449, AGPS, LRRC40, CARF, INPP5F, SRSF1, AZIN1, NUP58,
UBA5, TMTC3, ZFP69B, RP3-382I10.7, DCUN1D1, CBR4, PRPF40A, CPNE3, FANCL, YTHDC2, UBXN7, CDH12P2, PDE6C, VN1R108P, ZHX1, CLOCK, STAM2, AEBP2, CTD-2561J22.2, CDC7, ATP11C, PSIP1, PPIP5K2, HSPA13, ZBTB1,
MBLAC2, NEMP1, NECAB1, ATRX, NHS, RWDD4, ZMYM2, WDR26, SLC30A9, PPP2R5E, PARPBP, KLHL9, MEX3C, SLC36A4, MYEF2, NAA30, SENP6, BPNT2, CATSPERE, ZRANB2, GPR85, ZNF678, NHLRC2, SNX14, ZNF654
